Organism: Homo sapiens
Source: Harmonizome dataset ENCODE Transcription Factor Binding Site Profiles
Set type: transcription factor binding site profile
Association: gene-transcription factor binding site profile associations by binding of transcription factor near transcription start site of gene in cell line
Measurement: transcription factor DNA-binding by ChIP-seq

Genes (2173):
FLJ42393, FBXL6, EMC10, DLG4, TPM1, FAM193A, MIR99B, SLC50A1, RPL35A, AGER, LRRC37B, FIBP, EIF2B2, SNORD75, MIR4763, PPIL6, NARS1, SNORA75, EHF, ALG14, SPR, MIR30E, HNRNPA2B1, MIR4754, MIR4749,
MDFI, RND3, LOC401320, TOR2A, KAT14, SNORA11B, TSTD1, JAG1, RPL19, MIR4784, DDX28, RPS2, TMEM88, CTSW, ACTR3C, TAF1C, MIR4467, GTF3C6, PERP, CDV3, THG1L, MIR302A, LOC100129046, LOC100506713, APEH,
TMEM14B, C19orf25, MCTS2, LINC00294, ASL, MIR3944, RELA, C6orf89, SNORA16B, SCARNA12, SLC27A5, MRPS16, FBXL19, KRT10-AS1, APOBEC3D, CYB5R1, DNHD1, IFI27L2, C10orf95, SLC2A8, CIMIP2B, LINC00515, LRP5L, BAG1, C11orf52,
KRCC1, HES1, SLC43A3, KAT5, B9D1, TEX261, BIN3, GABARAP, PRELID1, FABP5, TMEM198B, SDF2L1, ERG28, GPAA1, ARHGAP35, MIR4680, SNORD21, MIR26A1, MIR593, POLG, SNORD11, ATP13A1, SNORD69, CCDC71, MAN2C1,
PIR-FIGF, SNORD35A, CHFR, SMIM5, C1orf74, SNORA71D, RRP8, KLF7, SNORD33, SNORA3B, NUCB1, RANBP10, ATP5ME, TAS2R4, SERPINB1, TSC22D2, MIR548K, MIRLET7BHG, NR2C2AP, EIF2S2, LCMT2, MIR4668, CLDN15, S100A6, SRRT,
PTDSS2, SYS1-DBNDD2, COX7C, RPL17, MTFP1, RPL11, MLLT10P1, LIAS, BCL2L1, ARHGAP21, OVCA2, TMCO1, RFXANK, SLC26A1, MIR4451, ARF5, ERAL1, GPI, SNORD121B, NUP37, AOC2, SNORA26, SNORA71A, SRSF5, PDLIM7,
ERGIC3, SLPI, RPL21P28, MIR4315-1, TNS4, BRD7P3, SNORA59B, LINC00273, MIR1306, SNORA33, SRPRA, SBF1, ACKR4, EIF4A2, CIAO1, SNORD29, B3GALT6, NUDT16, TUBA4B, LOC646862, SNORA2C, FIS1, ANKRD30BL, LGALS8-AS1, CDIPT,
KRT6A, DNAJB2, PLCD1, SNORD47, CTSL, PCNA-AS1, MIR548AA1, DUSP1, R3HCC1, SNORD19B, PAK6-AS1, FGFRL1, LTBR, SLC52A2, SKA3, CFAP141, MON1B, PIK3C2B, SNORA29, MRPL3, SF3B4, FKBP8, EDF1, MYL6, EXPH5,
SLC25A22, CCL20, EXOSC2, LOC100129931, PSMD2, ITGA3, SNORD94, MIR4641, CCNG2, SSNA1, STX4, MIR4706, MIR4531, MIR29A, RAD23A, CATSPERQ, RPL24, PRDX2, CUZD1, ATAD2B, THAP3, MCTP2, SNHG8, SARS2, EFS,
SNORD16, LOC728024, PSMB5, HDHD3, SNORD74, MIR34A, PCED1B, RPL34, RPL28, RANGAP1, SNORD30, IP6K2, S100A14, MIR1229, JMJD4, RPS27A, E2F4, SNORA32, NDUFAF4, IDH3G, SNORA66, MPI, TSSK1B, MBD1, GFER,
CTBP1, ARHGEF25, LENG9, RPS26, ARFIP2, POLR2H, MIR4426, TNFRSF10B, SPRR1B, DUSP7, SNORD68, MATN1, MIR19A, MIR668, MED11, BICDL3P, GIGYF1, SCARNA9L, BCL2L15, SNORD52, PHF7, CRYBB3, KRTCAP3, CITED2, MIR3926-1,
MIR4458, FLJ23867, DIDO1, SGF29, CCDC117, ARRDC1-AS1, SNORD73A, BRD1, DDX41, RPL29, RPL3, SH3BP5L, GNPTG, RPS28, LOC284009, PYCR1, H2AZ1, DCXR, LRSAM1, SNORA41, BLOC1S2, GAS5, SFN, DCAF17, PSMG3,
RPL9, APRT, MIR302B, ABCC5, SNORA21, TMED10P1, LOC100288778, RPL7L1, GFUS, SNORA70G, MYBBP1A, MIR1976, NOC4L, SNORD15B, MIR3605, PLAU, SLMO2-ATP5E, MIR451A, TAB1, IDH3B, SNORD139, DOK3, PPP1R15B, RPS12, RPS13,
ERRFI1, ARTN, MIR4292, TAX1BP3, MIR19B1, KDM3B, MIR29B1, MIR1287, PISD, THAP7-AS1, SERBP1, MRPL51, HCG25, SNX19, MIR1910, MT1X, HCFC1R1, RPL18A, LOC100289511, PCK2, EEF1B2, KCNE1, MIR2861, RABGGTA, SNORA71C,
SNORD2, NGF, AP1G2, KRT5, IRS1, EGLN2, SSR4, SNORD18A, ERVFRD-1, LAMB2, BTBD19, CDK2AP2, RNF181, CYB561D1, MIR711, SNORD71, AP5S1, SNORA53, MIR3190, RBM8A, LOC100286922, PPIB, ABHD16B, KCTD4, LOC100506314,
SETDB1, NHP2, B4GALT3, C19orf53, TBCB, MTCL2, NBR2, SCARNA6, MRPL36, RPUSD1, SMARCD1, SNORA51, RBM23, GTPBP4, MIR150, RPS10, SIKE1, MIR937, SCARNA16, TMEM183A, PSPN, PREB, MIR4657, TUBA1B, METTL3,
FOS, CDK5R1, MIR4757, OGFOD2, RPL21, FLJ37035, RPL7A, PWWP2B, ELMO3, EPB41L4A-AS1, DNAJB1, ASCC3, SARNP, CLASRP, OAZ3, LHB, HRAS, APBA3, SNX16, CDHR2, EBLN2, MRFAP1L1, ARL8A, TRAPPC14, C21orf91-OT1,
MIRLET7E, SNORA6, PARK7, SH3GL1P2, C18ORF21, MKNK2, SPRYD4, NKIRAS1, TRPM4, MIR1237, MIR4667, SIRT6, C8orf82, STUB1, EIF4G1, TMEM203, AARS2, PIERCE1, DDX51, SCARNA4, LOC100505666, RPS20, MYO15A, SNORD36B, IRGQ,
MIR92A1, FDXR, SNORA25, MIR382, RIN1, LCAT, MIR554, COASY, EIF6, LRRC4, RPL18, SNORA80B, SLC33A2, LRRC24, SLC30A5, CENPB, LZTR1, EIF3I, THOC6, DDX23, RPL13AP6, SNORA48, SLC25A5-AS1, RPL6, CALM3,
MAPKAPK5-AS1, SKIC3, SNORD43, CIAO2B, EFNA4, EIF2D, MIR328, NPM1, MIRLET7B, DUSP23, TSSK4, SH3TC1, SDR39U1, SNORD89, MIR769, SURF2, CEP15, NOP16, ADAMTS13, NOP10, CHKB-CPT1B, IRAK1, BTBD8, RPS3, NHLRC1,
MIR200A, SNORD102, SNORA74A, FAM193B, HYPK, MIR943, LOC100129361, LLPH, SCARNA22, IFFO2, ISG20L2, TSPYL2, TDP2, CBX3, MIR4659B, MIR3658, TSR3, MTARC2, S100A11, TRIM28, TNIP2, KRT8, GPS2, SNORD88C, LEAP2,
NGLY1, MAT2A, ELAC2, TACSTD2, AATF, NGDN, MIR23B, GALNT11, PPFIA1, TMSB4X, TOLLIP, FIRRM, CHSY1, FLJ45513, SP4, RBM15B, MIR5047, MIR186, CELSR1, SNORD49B, IFFO1, TRMT5, MIRLET7F1, HMGN2, REXO4,
SNORD57, CHPF2, MIR567, STX5, HSH2D, ARHGDIA, DDAH2, MIRLET7G, MIR195, RFNG, RPL12, RBM5-AS1, LOC100288123, HYI, FGF8, RPS3A, HMGN4, PFN1, CEP170B, MYH7B, ARSK, HSP90B1, ARL6IP4, LIME1, MRPL17,
RPS15A, FBXL9P, LDHA, PRR14, NOC2L, DPH3P1, PPAN-P2RY11, SPRTN, PPP1R3D, SNORD50B, MIR3127, MIR485, MIR3679, RPS19, SNHG20, GRINA, HBEGF, C18orf32, SNORA36A, MAN2A2, SLC29A2, SCD, MIR4802, MIR182, HDDC2,
ANP32A-IT1, PTPRCAP, NUF2, CCDC9B, RPL32, SNORA7A, ATP5IF1, MIR1266, PURB, BCL2L2-PABPN1, MSANTD3-TMEFF1, PHLDA3, ST6GALNAC4, DGCR11, MIR4732, SLC25A39, BTD, MIR302D, ANGPT2, ALYREF, NUAK1, NLK, SNORD42A, MIR744, SLC67A1-AS,
TELO2, MIR30C1, PBX2, GSTK1, ATIC, ID1, SNORA78, MLF2, PRNP, NLGN2, MIR3130-1, PABPN1, SNORA63, SNORD7, NOTCH1, CDKN2AIP, MIR4646, ID3, KDM6B, MED17, PIH1D1, SCAMP3, SDC4, APH1A, GDF15,
NDUFS1, PBDC1, SNORD78, TOMM40, SUMO1P3, NTMT1, RPS19BP1, GTF2F1, HERPUD1, GJB5, SRRM5, DAPK3, APBB3, SNORD138, PRMT5, NEU1, DYRK1B, RPL38, NPM3, SNORD41, MIR4761, TSC22D1, PHYKPL, TMEM141, AKR1C1,
MIR3685, LOC100128361, EIF3G, TIGD5, FADD, SNORD25, BET1L, RNF31, GNB1L, MIR1224, LINC02878, MRPL20, SLC13A3, TOR4A, CCT2, NIT1, MROH6, SNORA70D, BMS1P4, MIR4730, PIGT, H2AC16, SNORA28, MIR3064, MPST,
CDK4, JAML, SNORA13, SNORA5C, CLDN20, LSR, SNORA52, SACK1H, DUSP2, SNORD35B, ARRDC4, HELZ2, TTLL5, RPL35, SNORD105, POLE4, FAM131A, MPZL2, SNORD8, SAMD12, EIF1AD, CCNL2, POLD2, RPS21, EIF5,
CORO1B, KCNJ14, MCM7, PITPNM1, BACE1-AS, KATNB1, SNORA65, PHB1, ATP12A, PHLDA1, RPL13AP5, ARGFXP2, CNP, PHPT1, KRABD4, MAB21L2, MAP1LC3B, SNORA54, LTV1, MIR1539, SNORD24, SNORD38A, MIR635, EWSR1, OCIAD1,
SNORA71B, SNORA31, GET3, MIR339, SNORA38B, MRPL43, DUSP3, SNAPC5, MIRLET7A2, GSTO2, MIR106B, MIR4530, NSUN4, BRMS1, SNORD42B, CSAD, MIR4690, DUS3L, DTX3L, MIR3074, CC2D1B, PCYT2, RPS6KA4, MIR181A2, SRSF6,
HILPDA, PSMB8, PHETA2, MIR22HG, RPL23AP32, MIR4695, FAM229B, POLR1C, METRNL, CRYM, SCAMP1, PSMD14, SUMO4, TIMM10B, SNAP47, CYC1, METTL25, OTUB1, PIGO, MAMDC4, MIR3162, IRF6, PSMD8, CCAR2, SLC35A4,
DUS2, MRPL50, MDM4, ANXA2, RPL23A, SNORD126, FBRS, PXN, EDC4, IFNE, SNORD10, RBCK1, RPL39, RFX5, MT1E, MIR324, ATXN7L3, RIPK3, SNORD88A, RPL37A, RBM15, ARMCX3, SNORA64, ELOB, SAMD1,
CSTB, AKR7A2P1, FBXW5, FAM219B, SYF2, RNF187, MIR4726, MIRLET7A1, IL4I1, H3C6, LINC03124, CBR1, MIR29B2, DNAJC14, FHDC1, ILK, RTL8C, ADAM32, PDCL, FBXO6, LOC100506548, EVPLL, DAZAP1, ACTB, TMEM234,
SNORA79, RBIS, SNORD87, DAZAP2, SNORD9, SCYL1, SNORD32A, FRMPD1, DHRS4-AS1, CDAN1, RGS16, LOC100128398, PGK1, CLHC1, TINF2, GBA2, MIR621, MIR4517, TIMM10, MIR4712, FAM89B, SNORD5, MRPL9, SNORD82, MAN2B1,
PPP1R16A, MIR4273, SMIM7, S100A10, RPS6, ITPRIPL2, LOC100270804, GSTP1, ADM5, SERTAD3, PLK2, LRRC69, TST, EIF4A3, C22orf15, MIR32, PHF23, KRT10, SNORA27, EGR1, MIR103B2, THBD, MIR3126, CBX4, SLC26A6,
FERMT3, RPS10-NUDT3, PMS2CL, ATP6V0C, SNORA80A, EEF1G, IPO4, SNORA2B, RIOX1, BAK1, MIR302C, MIR103B1, CXCL2, CCDC61, MND1, SNORA56, CHML, KCNV2, KRT6B, ATF5, MXD4, CATSPER2, ELF3, LINC02210, MIR4263,
RPL17-C18orf32, LOC100630918, PRSS8, MIR1909, SERPINE1, C1orf52, GAPVD1, SNORA38, SCAPER, FZD5, SPINT1, MIR3926-2, SNORD1A, BCL3, MIR27A, MAP1S, CSTF2, GLRX3, CRB3, LYPLA2, SNORD110, MUM1, PNMA8A, RPS9, YJU2,
MYC, PP14571, ATG4D, HMGN1, KBTBD3, SNORD59B, SCO2, TIMM8B, HUS1, MIR3654, GSS, MYPOP, EEF2, SNORA17B, RABEP1, MIR3648-1, TIGD2, MIR3145, RABL6, MTRNR2L1, H2AC6, MIR4721, SNORD54, CHKB, RPS5,
DUT, MIR181B1, TMEM223, MIR21, MIR671, MIR331, MIR197, NUDT16L2P, RPL30, SLC22A13, JMJD8, AP4M1, SNORA30, MIR451B, PIM1, SPMIP6, ZNRD2, DENND2D, SSBP1, KIAA0930, SNORD4B, SF3B5, SPTLC3, RC3H1, MIR4658,
LTB4R2, MIR4777, BET1, GARIN5A, RPS29, INE1, NABP2, C11orf68, SAT1, CTNNA1, GGT6, C11orf24, SNORD38B, KCTD15, TCF25, HLA-E, MIR103A2, HECTD3, TEX13B, SERPINB5, BTG1, HSD3B7, TPGS1, MIR4700, HSP90AB4P,
FEM1B, GUK1, RANBP6, GPX1, PSMC5, LIAT1, RHBDD1, TBL2, SNORA8, TGFB1I1, DQX1, SNORD65, ENTREP3, MIR3191, SNORD56, C6orf62, SPHAR, PRINS, MIR3614, SLC38A3, SCARNA5, SNORD58C, AMDHD2, KRT16, DHCR7,
TMOD4, MIR3130-2, CCN1, CTXN1, MIR4637, CSKMT, MIR93, EIF2S3, SIRAL1, ELL2, DBNL, FOXRED1, TOR1B, FBXO31, TFG, SNHG1, SDHD, SERF2-C15ORF63, CDH1, SNHG9, TAF7, HDAC11, SNORD61, CDH24, SNORA3A,
RP1L1, RPL10, IER3, TOMM22, FSTL3, MARVELD3, KRT7, MIR3124, NHERF4, ARHGAP30, MIR31, TPBG, HIGD2A, CFLAR-AS1, LOC93622, MIR4260, PNN, CRTC2, DDX10, CDCA5, ENO1, PLD2, CTSB, MLST8, SF3B2,
FKBP9, SNORD117, ACOT13, PTPRA, FBXO22, FBXO22-AS1, FPGS, SESN2, MYO1G, LOC440600, CDC42SE1, RGS5, MIR4482, SNORA10, PEX12, MIR3618, MYL12A, RETREG2, SNORA81, RPL27, CANX, PROSER3, SNORD60, NGRN, SNORA17A, GRPEL1,
TAF10, COQ8A, WDR97, ALAS1, SNORD101, OXLD1, AURKAP1, PTGS2, SNORD6, SLC9A3-OT1, RPS8, ACADVL, CDH5, NAT14, MIR637, MIR20A, MIR4701, BZW1, MIR200C, SNORD76, SPIN3, JUN, MYL5, MIR3662, PLP2,
NOP9, SNORA57, NECTIN1, RPS27, CRCP, TIMM13, TRIM56, NFKBIA, LAT, SNORD79, LOC100335030, PEX26, NOP2, SCARNA15, RPA4, RPS23, KRT15, MIR3138, GJB4, SNORD95, SLC38A9, RPL36A-HNRNPH2, PIAS3, CAV2, MANF,
DBI, CRABP2, RPL14, RAP2B, MIR3941, BBS7, SLC38A6, PPHLN1, GIPC1, STOML2, CD2BP2, H1-5, MIR555, MIRLET7D, MIR4691, RPP14, DRAP1, MIR2467, TPI1P3, SNORA69, EFNA1, SNORD44, DDX56, LINC00652, CFAP57,
E2F6, CNPPD1, HSPA5, AURKAIP1, SNORD81, CALML4, SNHG32, SNORD12C, MAPDA, GRK6, MIR27B, CCDC137, PROM2, CPT1B, SNORD97, LRP10, MRPS21, OXSM, RPL31, PCGF1, CCT4, DALRD3, SNHG29, GAPDH, TUBA1C,
TET3, TMEM256, COMMD6, MIR1228, BAD, TRUB2, EHBP1L1, PRAF2, MED22, MIR4427, CD68, KRT17, SNORA36C, SPCS2, FAM50A, MLLT11, LOC100506321, SNORD11B, MCM9, SH3BGRL3, MIR4775, LPCAT1, GADD45B, NDUFS3, SNORA7B,
CTBP1-DT, HNRNPU, C15orf40, MIR762, SNORA59A, SNORD63, PPP1R15A, FLYWCH1, COA6, METTL5, DCTPP1, MIR205, TARDBP, KLC1, CROCCP2, TPT1, CNOT6, NSMF, TMEM115, SNORD28, IL20RB, MAP3K6, THAP7, KLHDC8B, IL1R1,
DMPK, SNORD72, LRRC59, HPS1, CALR, LRRN4CL, SUCLG1, TNFRSF25, AMOTL2, SH3RF2, C3orf18, SNORA70B, OGG1, NCAPD2, PAXX, ARMCX6, PPDPF, RHOA, MAP3K11, RNF167, SLC23A3, EDRF1, MAP4K2, MIR4746, EXOSC6,
CSNK1D, DANCR, MIR765, GMPPB, RPLP2, SLC39A13, SH3BP2, POLE3, POLD4, DLEU1, HSPA8, GNL3, NRF1, CCDC82, MIR18A, MIR1249, CLPTM1L, ESRP1, POGK, SEC14L1, RNASEK-C17orf49, SLC20A1, LOC644961, SNORD103A, HNRNPA1,
MIR205HG, REEP4, SNORA60, ADM2, MRGBP, BRD3OS, AACS, MIR1914, CANT1, KRT14, ETS2, FTSJ3, PBRM1, MIR4653, SRSF7, CATSPERG, MIR203A, HSPE1-MOB4, PARPBP, MIR614, TWNK, CSTF2T, RAN, TMEM240, C7orf25,
MIR643, RSAD1, NOXRED1, NR4A3, SNORA58, CD55, EXOC7, GPKOW, CFL1, SMUG1, BACH1, SNX18, FOXD2, MIR4257, RIC8A, METRN, SEC61A1, MIR3960, SNORD22, CAV1, LOC100287042, SEPHS2, MEGF9, KRT19, NIFK,
GATD3, NAXE, SNORD37, NRN1L, HNRNPA1P10, PSMB4, MSTO1, PRPF8, CSNK1G2-AS1, LMF2, PAF1, RHOT2, SNORD100, MRPS2, LOC100506469, TSNAXIP1, COX5B, RAB38, DIS3L2, ATXN7L3B, OIP5-AS1, SNORA70F, ABCF2, SLC35D2, TRAF7,
BKGD, EPPK1, CEBPB, PIGK, MIR718, RCE1, GNAS-AS1, DELE1, MIR2355, TMEM185B, GRN, SNORD26, IL1B, TMEM183BP, SNHG12, KLHL9, PCBP1, CREBZF, SNORD67, MIR708, SLC35C1, LCOR, ATP5MF, PPIEL, PEX16,
F3, SPTBN2, RAB7A, CHCHD5, MRPL39, SNORA70, TOR1A, GJB2, RAD9A, NBPF15, SNORD27, SNORD59A, PSMC3, IKBKG, SNORD66, BANF1, PRR22, PPIF, RPL27A, DHCR24, SRXN1, SLC25A4, KBTBD4, DUS1L, EEF1AKMT3,
ORMDL2, HMGB2, CSNK1A1, CDC42EP1, TEX22, MIR590, MSMP, PRKCSH, ERICH1, ETFB, SNORD4A, SNORA18, MIEF1, PPP1CA, MCCD1, SIPA1L1, RNASEK, BLOC1S3, LOC493754, SGPL1, SMG8, MIR3916, MOAP1, LAMP3, MIR4688,
SLC30A6, MIR4648, DNAJC9, NUPR1, GPX2, INTS15, SIPA1L2, LOC100506472, CBLL1, MIR4685, NDUFS8, GANAB, SMC5, HPS6, CATSPER4, SNORD90, TANC2, SPHK2, ADCY3, SELENOW, PLBD2, EID3, MIR3940, TAC4, DUSP6,
DMAC2L, PABPC4, MIR3918, PPAN, SNORA9, THBS1, GADD45A, ANKRD9, MUS81, MIR4326, SNORA24, SLC2A10, ARFRP1, MIR144, SNORD15A, RPL7, NLRP10, CIRBP-AS1, DNAH3, SCARNA27, MIR877, SYS1, EMD, PSMB6, CEBPD,
PRIM2, EIF3F, SNORD91B, SNORD34, MIR663A, PGAM1, RPS7, CHRAC1, NAA35, SBDSP1, METTL1, GRWD1, TGFBR2, ECM1, TSPAN4, MIR198, FAM32A, ERCC3, BCL7C, B3GNT5, NUCLEOLIN, HTRA2, MIR125A, SNORD55, SNORA11,
GNMT, MIR1225, PARD6A, ARL4D, GLRX, LOC100130705, KLF5, SLC35B2, TMED9, RPSA, PPP4C, PPP2R5C, MRPS7, HSPB1, MIR4664, MFF, LGALS1, SNIP1, ABCF3, TAS2R5, PSMC4, ARHGEF2, DMWD, NOL12, SURF6,
SYVN1, DENR, MCL1, INKA1, GPS1, SLC3A2, SNORD49A, MIF4GD, TRIM4, SLC2A4RG, POLR2E, MAPK13, MIR1291, RPL36A, PLXNA1, TUBA4A, ARF6, RIPK1, SMPD2, DPRXP4, COXFA4, SRSF1, MIR107, BAX, TMEM132A,
KIFC2, CA2, MIR23A, POLR2L, METTL8, TMEM147, MIR3652, RPS11, MIR634, MRPS11, PRELID3B, H4C16, SURF1, RER1, PRAG1, MTX1, RPP25L, SFPQ, OST4, PLA2G4B, C1orf116, MIR4723, CYP27B1, RPS6KB2, MIR134,
NNAT, MIR4674, RPL8, SLC25A5, P2RY11, COQ4, MIR1292, SNORD18B, ADM, TMEM208, POP7, DNAJC9-AS1, FARP2, C1orf122, INF2, CD9, RPUSD4, NPPA-AS1, IMPDH2, RPL37, PPOX, SNORD99, MIR141, PHF1, SLC25A23,
MIR22, GPX8, ANAPC11, TSPYL1, SNORD23, ANKEF1, TCF20, SNORD58B, SLC38A2, MIR4741, FSCN3, MAF1, TSSK3, NACA, MIR33A, EIF3K, SLC61A1, MSRB2, PNPO, LOC286059, SNORA5A, MIR101-2, ANGPTL7, SERINC4, RING1,
IZUMO1, SNORA1, HMGA1, CYTH2, MIR135A1, PPIA, ALDH3A1, PIK3C2A, ODAD3, MIR497, MRFAP1, GCNT4, RECQL4, MIR3619, PITPNM2, MIR210, RPL4, PFDN2, PPCS, SLC43A2, SREBF1, AMH, GSDMB, RPL13, DSE,
RPL15, SEBOX, SPACA6, MIR1284, MIR641, AHSA1, RTCB, MIR4449, MIR4745, PARP9, MIR4253, EIF4EBP3, FAM174C, MPP3, ADPRS, CIAO3, LYSET, MIR1238, SNORA62, DDIT4, DUSP12, CHTF18, MIR939, MIR1282, RTL10,
CLP1, CHAC1, SNORD92, ABT1, OGFR, COPS7A, MRPS26, MIR4743, DYRK2, FBXO45, NR1D1, PDZD8, KMT5C, RPL23, MARS1, FXYD3, SIRT7, SNORD123, RGS2, RPL19P12, GZF1, TOMM6, SLC35F6, CYCSP52, TMSB10,
GATD1, RPS16, NDOR1, MIR140, SNORA5B, ARF1, SMPD4, MIR3128, ERCC1, CASKIN2, NCAPH2, MRPS17, SLMAP, DDI2, HUS1B, MIR4647, MED29, KHDC1L, SNORD20, FYB1, SELENOH, LOC284080, JUNB, SET, NCOA7,
IGSF6, MIR452, CD24, CCNG1, MIR203B, PCBP1-AS1, MRPL49, SERPINB13, CNTF, MIR17, MIR200B, LOC256880, TCTA, ATF6B, SLC6A8, GMPPA, SNORD51, HERPUD2, MIR4672, HNRNPA0, BAP1, SNORD83A, HNRNPDL, GRAMD2A, RPUSD3,
SNORA68, MIR4659A, SNORD116-10, SCARNA10, SNHG15, GABPB1, HNRNPH1, BCKDK, ANAPC2, AP2A2, MIR429, MRPL46, HES2, SNORD119, RCCD1, MAF, SNORA4, SNHG7, DMAC1, HOOK2, RSRP1, MIR4656, MIF, MIR365A, BRF2,
MIR1204, MSL3B, TSKU, MIR4644, TENT5A, IMP4, SNORA16A, INAFM1, LOC729603, SNORD45C, SNORD86, ARHGEF4, SAMD12-AS1, NOP53, PRDX3, MIR3620, IGSF3, SLED1, CLPS, PER1, SNORD36C, CES2, MRPL41, MSH4, SNHG6,
FDPS, P4HB, SNORD98, AUP1, SNORD48, MIR135B, NPPA, MIR1248, SNRNP70, BSDC1, ATP5MF-PTCD1, TGM1, DNAJA1, C2orf76, CHMP5, RGP1, MIR645, SNORD1B, SNORA67, KLF10, CBLN3, GPR137, AKT2, RPL13A, KLF4,
TREX1, MIR26B, NIPAL4, BHLHE40, TMEM127, PAFAH1B1, IER5, LAMTOR1, C6orf163, MALSU1, ANKRD36BP1, TSSC4, SMIM15, MIR612, CBX5, MIR4315-2, MIR4728, ST7-OT3, JTB, RNASEH2C, PCDHGC5, MIR630, SNORA74B, SNORA72, TMEM18,
SYCE1L, HAPSTR1, EIF1, ITGAE, MIR4800, SHMT2, POMP, LAG3, SLC25A11, MIR1304, RUSC1, SNORD46, ARSA, SNORD12B, ACOT2, SNORD96A, NBPF10, MAZ, COX7A1, NUP62, MLX, AKR1A1, CYP1B1, CIRBP, TSACC,
C19orf48P, DSP, MAPK1IP1L, EEF1D, GABARAPL2, DCAF12, SDF4, SCRIB, FAU, TMEM14EP, STAT6, SDHAP3, KIAA1671, SNORD103C, DHPS, SAC3D1, NDRG1, EEF1A1, NR1H2, DGKE, TAF1D, BRK1, ADCY9, SIK1, MIR323B,
POLM, STON2, BTG2, ENOPH1, ISCA2, SNORD116-8, RILP, MIR3609, CCNH, SETD6, SMIM20, DPP7, DENND4C, EXOSC3, RHBDD2, ENO1-AS1, MIR1231, RAE1, PPP1R3C, SNORA44, LOC100130899, TNFRSF12A, SNRPB, ARFGAP1, FAT2,
MIR664A, MED10, MIRLET7A3, GPN2, KRT18, RPL26, MPV17L2, DHRS1, SNAI2, NLRP1, BABAM1, PAQR7, C9orf43, MIR24-1, NME6, BCL2L2, TRMT61A, HSPE1, MIR138-1, POMGNT1, TIMM21, SNORA55, CD151, PACS1, MIR4498,
TPD52L2, MRPL28, MIR3146, GGA3, NELFB, MIR4709, CDK9, BOLA1, SNORA61, MIR181A1, NUB1, RABGGTB, SNORA40, LOC100130357, SNORD83B, PLPP6, MIR3189, SNORA80E, MRPL55, CST3, MIR210HG, SNORD12, CAPNS1, LCA5L, EXOC8,
NDUFA7, RACK1, B3GALT4, GJC2, MIR185, TERB1, TSLIG3C, CTSZ, TMEM256-PLSCR3, SNORD18C, RTL6, TPI1, MIR3193, SNORD45B, REP15, RPS15AP10, LIMK1, HACL1, SNORD58A, BTN2A1, SNORD91A, MIR23AHG, PDRG1, CLDND1, RPL10A,
DYNLT4, OPLAH, MIR3909, FOSL2, IFITM1, ABHD11, SERPINB8, EXOSC4, ATP6V1H, SNORD36A, SNORA36B, SNORD88B, PTPN14, RHBDD3, ISCU, BRCA1, CAPZB, S100A2, SMURF1, ELK1, S100A3, MIR1322, DMAC2, SNORD45A, CD320,
MICALL1, ADCY7, EIF4G2, HSP90AB1, MIR1469, TTC41P, LOC148413, RABAC1, LRRC14, SCARNA21, ACD, SAP25, MIR663B, MIR3687-1, ARFGAP2, RBM3, SCARNA11, ATF4, MIR25, METTL25B, MTHFD2L, ESRRA, RPLP1, RBM39, MIR26A2,
MIR24-2, SNX33, FBRSL1, TRAPPC5, GAS8-AS1, MRPL53, SNORA71E, SNORA15, PRSS53, DNPEP, PLK3, FCER1G, RRP7A, NOP56, IRF2BP2, FTH1, METTL18, NDUFV1, RPLP0, THBS3, RPL5, PARP4, NSUN5, PIM3, H3-3B,
MIR1236, SNORD19, BICDL1, IL1RN, SNORD31, NEAT1, HNRNPD, SNORD80, LOC100131691, RBBP8, SNORD105B, EIF2B4, ACTG1, C8orf33, MYDGF, SNORD103B, ATG4B, MAP3K2, MIR367, TRMT1, EBNA1BP2, RPS14, CRYBG1, MIR7-1, GLUL,
PSMB7, CHMP2A, NOL6, MUTYH, APOBEC3C, DMAP1, TRIP6, PLEKHG4, NUDT8, KHNYN, GTF2IRD1, ALG8, HNRNPAB, SNORD50A, ITPRIP, SNORD77, GMIP, JRKL, FOXO3B, ANAPC15, TKT, FICD

Set: H3K36me3_bronchial epithelial cell_hg19_1
